tongue carcinoma
Rattus norvegicus, Alliance of Genome Resources disease annotations

A tongue cancer that derives from epithelial cells that cover the surface of the tongue.

Identifier: DOID:0080641
Parent terms: is a carcinoma; is a tongue cancer
Evidence codes: IEA electronic annotation

Associated genes (1):
- Bub1b (BUB1 mitotic checkpoint serine/threonine kinase B): marker via orthology, IEA based on BUB1B (Hsa)
